# aerobic respiration

Organism: Candida tropicalis MYA-3404
Source: Gene Ontology annotations
Aspect: biological process
Evidence codes: IEA electronic annotation

The enzymatic release of energy from inorganic and organic compounds (especially carbohydrates and fats) which requires oxygen as the terminal electron acceptor.

Genes annotated directly: acts upstream of or within, IEA (5):
- CTRG_01193 (uncharacterized protein)
- CYC3 (holocytochrome c synthase)
- MRPS9 (mitochondrial 37S ribosomal protein uS9m)
- NDH51 (Ndh51p)
- SUV3 (ATP-dependent RNA helicase)

Further genes annotated to more specific terms (39):
ACO1, ACO2, AOX1, AOX2, ATP3, CDC19, CIT1, CTRG_01263, CTRG_03003, CTRG_04184, CTRG_04539, CTRG_04772, CTRG_05824, CWT1, CYC1, ENO1, FBA1, FUM12, GLK1, GPM1, GPM2, IDH2, KGD1, KGD2, MAC1,
PDA1, PFK1, PFK2, PGI1, PGK1, QCR7, QCR9, RTG1, RTG3, SDH1, SDH12, SDH2, SDH4, ZCF11

Identifier: GO:0009060
Parent terms: is a cellular respiration
Child terms with annotated genes: glycolytic process (12); tricarboxylic acid cycle (13); oxidative phosphorylation (8); alternative respiration (8); aerobic electron transport chain (5)
